increased cellular sensitivity to ultraviolet irradiation induced cell death
Rattus norvegicus, Rat Genome Database, Mammalian Phenotype annotations

greater incidence of cell death following exposure to ultraviolet irradiation

Identifier: MP:0008410
Synonyms: decreased cellular resistance to ultraviolet irradiation; increased cellular susceptibility to ultraviolet irradiation
Parent terms: is a increased sensitivity to induced cell death

Genes whose perturbation gives this phenotype (1):
- Ercc6 (ERCC excision repair 6, chromatin remodeling factor): PMID:31644904
